PMC4820104-pone.0152929.s021.docx-0-JUN JUN
Homo sapiens, Enrichr library Rummagene transcription factors

Study: PMC4820104
Set type: gene sets mined from supplementary tables of open-access papers
Resource: https://rummagene.com/

Genes (32):
MAP2K5, LMO2, MXD1, MAX, MITD1, XRCC1, MAPK14, MCM6, KAT6A, MICALL1, BORCS8-MEF2B, KDM1B, KAT8, MSL1, NCOA1, MMP10, LRP6, KLRD1, MAPK7, MORF4L1, MYH9, LCN2, NAE1, KLRC4, MAPK1,
LDLR, LRRC4, KRIT1, MEF2B, NCOA2, KLRC1, MAPKAPK2
